Organism: Drosophila melanogaster
Source: Alliance of Genome Resources curated wild-type expression

Genes expressed here (17):
- 18w (18 wheeler): (oogenesis stage S11, RNA in situ) PMID:16607637; (oogenesis stage S11, in situ reporter) PMID:16607637
- Atpalpha (Na pump alpha subunit): (oogenesis stage S11, in situ reporter) PMID:15857915
- br (broad): (oogenesis stage S13, in situ reporter) PMID:18708045; (oogenesis stage S12, in situ reporter) PMID:18708045; 1 more
- CG1631 (uncharacterized protein): (adult stage, in situ reporter) PMID:12324946; (oogenesis stage S14, in situ reporter) PMID:12324946
- CG6340 (uncharacterized protein): (oogenesis stage S14, in situ reporter) PMID:12324946; (adult stage, in situ reporter) PMID:12324946
- ck (crinkled): (oogenesis, immunohistochemistry) PMID:25236597; (adult stage, immunohistochemistry) PMID:25236597
- D2hgdh (D-2-hydroxyglutaric acid dehydrogenase): (oogenesis stage S14, in situ reporter) PMID:12324946; (adult stage, in situ reporter) PMID:12324946
- emc (extra macrochaetae): (oogenesis stage S13, RNA in situ) PMID:16026970; (oogenesis stage S13, immunohistochemistry) PMID:16026970; 1 more
- hang (hangover): (oogenesis stage S14, in situ reporter) PMID:12324946; (adult stage, in situ reporter) PMID:12324946
- ItgaPS5 (Integrin alphaPS5 subunit): (oogenesis stage S12A, RNA in situ) PMID:19035354; (oogenesis stage S12C, RNA in situ) PMID:19035354; 4 more
- mew (multiple edematous wings): (oogenesis stage S10A, immunohistochemistry) PMID:19035354; (oogenesis stage S11, immunohistochemistry) PMID:19035354; 3 more
- Pax (Paxillin): (oogenesis stage S12B, RNA in situ) PMID:23545328; (oogenesis stage S12A, RNA in situ) PMID:23545328; 9 more
- RapGAP1 (Rap GTPase activating protein 1): (oogenesis stage S14, in situ reporter) PMID:12324946; (adult stage, in situ reporter) PMID:12324946
- rdgB (retinal degeneration B): (oogenesis stage S14, in situ reporter) PMID:12324946; (adult stage, in situ reporter) PMID:12324946
- scb (scab): (oogenesis stage S12B, RNA in situ) PMID:19035354; (oogenesis stage S11, RNA in situ) PMID:19035354; 7 more
- shg (shotgun): (oogenesis stage S12, RNA in situ) PMID:18817893; (oogenesis stage S10B, RNA in situ) PMID:18817893; 1 more
- slmb (supernumerary limbs): (oogenesis stage S11, in situ reporter) PMID:15857915

Further genes annotated to more specific terms (10):
- Cad86C (Cadherin 86C)
- Cp19 (Chorion protein 19)
- Cp36 (Chorion protein 36)
- Cp38 (Chorion protein 38)
- Cp7Fa (Chorion protein a at 7F)
- Cp7Fb (Chorion protein b at 7F)
- Cp7Fc (Chorion protein c at 7F)
- ed (echinoid)
- kug (kugelei)
- rho (rhomboid)

Structure: dorsal appendage forming follicle cell
A follicle cell that participates in the formation of the dorsal appendage. There are about 65 of these cells initially located in each of two bilaterally symmetric regions in the dorso-anterior of the oocyte associated follicular epithelium, located immediately posterior to the centripetal follicle cells and lateral of the dorsal midline. There are two distinct subpopulations of these cells: floor cells and roof cells, which reorganize and change shape to form, respectively, the floor and roof of the cellular tube encircling the developing dorsal appendages. These cells secrete chorion proteins into the tube lumens to form the dorsal appendages. During eggshell maturation the dorsal appendage forming cells slough off, revealing the chorionic dorsal appendages inside.
Identifier: FBbt:00046036
Synonyms: dorsal-appendage-forming cell; filament follicle cell
Parent terms: is a main body follicle cell
Child terms with annotated genes: floor cell (8); roof cell (9)
